Rhabdomyoma
Homo sapiens, Human Phenotype Ontology gene annotations

A benign tumor of striated muscle.

Identifier: HP:0009730
Parent terms: is a Neoplasm of striated muscle
Child terms with annotated genes: Cardiac rhabdomyoma (5)

Genes with this phenotype in their diseases (1):
- PTCH1 (patched 1): basal cell nevus syndrome 1 (OMIM:109400)

Further genes annotated to more specific terms (4):
- TSC2 (TSC complex subunit 2)
- SOX6 (SRY-box transcription factor 6)
- TSC1 (TSC complex subunit 1)
- IFNG (interferon gamma)
